Organism: Xenopus tropicalis
Source: Alliance of Genome Resources disease annotations
Evidence codes: IEA electronic annotation

Associated genes (1):
- rtel1 (regulator of telomere elongation helicase 1): implicated via orthology, IEA based on RTEL1 (Hsa)

Disease: mixed glioma
Identifier: DOID:5076
Synonyms: mixed gliomas; mixed neuroglial tumor
Parent terms: is a high grade glioma
